Kinase: AMHR2 (anti-Mullerian hormone receptor type 2)
Species: Homo sapiens
Database: KEA3, STRING library
Content: functional partners from STRING

Associated proteins (968):
A1BG-AS1, ABCB8, ABCF2, ABI1, ABI2, ABI3, ACAD11, ACSL3, ACSL4, ACTA2, ACTR1A, ACVR1, ACVR1B, ACVR1C, ACVR2A, ACVR2B, ACVRL1, ADAM2, ADGRB1, ADIG, AGRN, AKT1, ALB, ALDH1A1, ALDH1A2,
ALG1, ALG11, ALG1L1P, ALG1L2, ALG2, ALK, AMBP, AMH, ANKHD1, ANKRD17, APC, APC2, APOA1, APOL3, AR, ARF1, ARF3, ARF4, ARF5, ARF6, ARID5B, ARL1, ARL10, ARL11, ARL13B,
ARL14, ARL15, ARL16, ARL17A, ARL17B, ARL3, ARL4A, ARL4C, ARL4D, ARL5A, ARL5B, ARL5C, ARL6, ARL8A, ARL8B, ARL9, ATAD2B, ATP11B, ATP5F1B, ATR, ATXN2, ATXN2L, AXIN1, AXIN2, AZI2,
BAMBI, BAZ2A, BDNF, BIRC6, BMP10, BMP15, BMP2, BMP3, BMP4, BMP5, BMP6, BMP7, BMP8A, BMP8B, BMPER, BMPR1A, BMPR1B, BMPR2, BPTF, BRCA1, BRDT, BRSK1, BTF3L4, BUB1B-PAK6, CALN1,
CAMK2D, CARD11, CARD14, CASK, CASKIN2, CASP3, CASS4, CBL, CBLB, CBLC, CBX2, CCNB1IP1, CCND2, CD34, CD4, CD55, CDC34, CDC37, CDC42, CDC73, CDKN1B, CDKN2A, CDKN3, CERS1, CFL1,
CFL2, CHKA, CHKB, CHN2, CLDN11, CLDN3, CLIP4, CNIH3, CNIH4, COL16A1, COL24A1, COL2A1, COL4A1, COL4A6, COL6A5, COLQ, CPEB1, CPLANE2, CRK, CRKL, CRTAC1, CSNK2B, CTNNB1, CTNND2, CYP11A1,
CYP11B1, CYP11B2, CYP17A1, CYP19A1, CYREN, CYRIA, CYTIP, DACH2, DAZL, DDX4, DELE1, DERL1, DERL2, DERL3, DHH, DICER1, DIRAS1, DIRAS2, DIRAS3, DKK4, DLG1, DLG5, DLGAP1, DLL1, DMC1,
DMRT1, DMRT2, DMRT3, DMRTA1, DMRTA2, DNAH2, DNAH5, DNAJC19, DNAJC27, DOK1, DOK2, DOK3, DOK4, DOK5, DOK6, DOK7, DROSHA, DSTN, DTNBP1, DUSP13B, DUSP22, DUSP6, DUSP9, DVL1, DVL2,
DVL3, E2F1, E2F4, E2F5, E2F7, E2F8, EFNA1, EFNA2, EFNA3, EFNA4, EFNA5, EFNB1, EFNB2, EFNB3, EGFLAM, EIF4B, EMX2, ENG, ENO1, ENO2, ENO3, ENO4, ENTHD1, EPHA4, EPN1,
EPN2, EPN3, EPPIN, ERAS, ERLEC1, ESPN, ESR1, ESR2, ETNK1, ETNK2, EYA4, EYS, FAM174C, FBN3, FEM1A, FEM1B, FEM1C, FGF9, FGFBP3, FIGLA, FKBP10, FKBP11, FKBP14, FKBP15, FKBP1A,
FKBP1B, FKBP1C, FKBP2, FKBP3, FKBP4, FKBP5, FKBP6, FKBP7, FKBP8, FKBP9, FMN1, FMNL1, FMR1, FN1, FOXL2, FOXO1, FOXO3, FRAT1, FRAT2, FRMPD2, FRS2, FRS3, FRZB, FSHB, FSHR,
FST, FURIN, FXR1, FXR2, FZD1, FZD10, GAK, GAPDH, GATA1, GATA2, GATA4, GATA5, GATA6, GCNA, GDF1, GDF10, GDF11, GDF15, GDF2, GDF3, GDF5, GDF6, GDF7, GDF9, GDNF,
GEM, GJA1, GLI1, GLI2, GNRH1, GNRHR, GOPC, GPC3, GPN2, GPR12, GRAP, GRAP2, GRAPL, GRB2, GREM1, GRID2IP, GRIP1, GRIP2, GSC, GYS1, GYS2, H1-8, H3-7, HACE1, HELZ2,
HGS, HHIP, HIPK4, HOXA10, HOXA11, HOXA13, HOXA9, HOXD9, HRAS, HSD11B2, HSD17B1, HSD17B3, HSD17B6, HSD3B1, HSD3B2, HSP90AA1, HSP90AB1, HSP90B1, HSPBP1, HSPG2, HUNK, IDS, IGDCC3, IGF1, IGF2,
IGFALS, IGHV3-11, IGHV3-15, IGHV3-43D, IGHV4-38-2, IGLL5, IHH, IL16, ILKAP, INHA, INHBA, INHBB, INHBC, INHBE, INPP5B, INPP5D, INPP5E, INPP5J, INPP5K, INPPL1, INS, INS-IGF2, INSL3, IPO11, IRF9,
IRS1, IRS2, IRS4, ITGA1, ITGA4, ITGA9, ITGAD, ITGAM, ITGAV, ITGAX, ITSN1, ITSN2, JAG1, KAT2B, KCTD14, KDM6A, KDM6B, KIAA1614, KIF16B, KISS1, KISS1R, KIT, KITLG, KLF4, KLHDC1,
KLHL10, KRAS, KRT8, LEF1, LEFTY1, LEFTY2, LGR5, LHB, LHCGR, LHX1, LHX8, LHX9, LNX1, LNX2, LONRF2, LOX, LRGUK, LRIG1, LRIG2, LRIG3, LRIT1, LRIT3, LRRIQ4, MAGEA8, MAGI3,
MAL, MAP2K1, MAP2K2, MAP2K5, MAP3K1, MAP3K15, MAP3K5, MAP3K6, MAPK1, MAPK11, MAPK12, MAPK13, MAPK14, MAPK15, MAPK3, MAPK4, MAPK6, MAPK7, MC2R, MCM8, MELK, MIB1, MIB2, MIF, MPDZ,
MPHOSPH8, MPP4, MRAS, MRPL16, MSC, MSTN, MSX1, MTOR, MYC, MYCBP2, MYL4, MYSM1, NALF1, NCKAP1, NCKAP1L, NEDD4L, NENF, NES, NFX1, NGF, NHERF1, NHERF2, NHERF4, NIM1K, NKD1,
NME8, NOBOX, NODAL, NOG, NOTCH1, NR0B1, NR3C2, NR5A1, NR5A2, NR6A1, NRAS, NTF3, NTF4, NUMB, NUMBL, OCRL, OS9, OVGP1, PAEP, PAG1, PAK1, PAK2, PAK3, PAK4, PAK5,
PAQR7, PAQR8, PARD3, PARD3B, PARD6A, PARD6B, PARD6G, PASK, PATJ, PAX2, PAX8, PBX1, PDCD6IP, PDE3A, PDGFRA, PDP1, PDP2, PDPK1, PDZD11, PDZD2, PDZD7, PDZK1, PGR, PGRMC1, PGRMC2,
PHLPP2, PI4KA, PIDD1, PIGA, PIK3C2G, PIK3CA, PIK3CB, PIK3CD, PIK3CG, PIM1, PIM2, PIM3, PKLR, PKM, PLA2G4A, PLCB1, PLCB2, PLCB3, PLCB4, PLCD1, PLCD3, PLCD4, PLCE1, PLCG1, PLCG2,
PLCH1, PLCH2, PLCL1, PLCL2, PLCZ1, PLEKHA5, PLEKHG4B, PLSCR1, PLSCR2, PLSCR3, PLSCR4, PLSCR5, POF1B, PP2D1, PPEF1, PPEF2, PPM1A, PPM1B, PPM1D, PPM1E, PPM1F, PPM1G, PPM1K, PPM1L, PPM1N,
PPP1CA, PPP1CB, PPP1CC, PPP1R2, PPP1R8, PPP2CA, PPP2CB, PPP2R1A, PPP2R1B, PPP2R5A, PPP2R5B, PPP2R5C, PPP2R5D, PPP2R5E, PPP3CA, PPP3CB, PPP3CC, PPP4C, PPP5C, PPP5D1P, PPP6C, PPTC7, PRKAA1, PRKAA2, PRKAB1,
PRKAB2, PRKDC, PROKR2, PRR13, PSMG1, PTCH1, PTEN, PTPN1, PTPN11, PTPN12, PTPN13, PTPN14, PTPN18, PTPN2, PTPN20, PTPN21, PTPN22, PTPN23, PTPN3, PTPN4, PTPN5, PTPN6, PTPN7, PTPN9, PTPRA,
PTPRB, PTPRC, PTPRD, PTPRE, PTPRF, PTPRG, PTPRH, PTPRJ, PTPRK, PTPRM, PTPRN, PTPRN2, PTPRO, PTPRQ, PTPRR, PTPRS, PTPRT, PTPRU, PTPRZ1, RAB11A, RAB11B, RAB12, RAB14, RAB25, RAB2A,
RAB2B, RAB39A, RAB39B, RAB42, RAB4A, RAB4B, RABGEF1, RABL2A, RABL2B, RAC1, RAC2, RAC3, RAD51, RAD51B, RAD51C, RAD51D, RALA, RALB, RAP1A, RAP1B, RAP2A, RAP2B, RAP2C, RARG, RASD1,
RASD2, RASL10A, RASL10B, RASL11A, RASL11B, RASL12, RBL1, RBM28, REM1, REM2, RERG, RERGL, RESP18, RGMB, RGS1, RGS10, RGS11, RGS12, RGS13, RGS14, RGS16, RGS17, RGS18, RGS19, RGS2,
RGS20, RGS21, RGS3, RGS4, RGS5, RGS6, RGS7, RGS8, RGS9, RHBDL3, RHEB, RHEBL1, RHOA, RHOB, RHOBTB1, RHOBTB2, RHOBTB3, RHOC, RHOD, RHOF, RHOG, RHOH, RHOJ, RHOQ, RHOT1,
RHOT2, RHOU, RHOV, RHPN1, RHPN2, RIT1, RIT2, RND1, RND2, RND3, ROPN1L, RPL10, RPL10L, RPL7, RPS6, RPS6KB1, RRAD, RRAS, RRAS2, RSBN1, RSBN1L, RSPO1, RXFP2, RXRA, SAMD5,
SAMSN1, SASH1, SASH3, SCLY, SCNN1G, SFN, SFRP4, SFRP5, SGK1, SGK3, SH2D1A, SH2D1B, SHANK1, SHANK2, SHBG, SHC1, SHC2, SHC3, SHC4, SHH, SHOX, SIL1, SKP1, SLC11A1, SLC11A2,
SLC47A1, SLC61A1, SMAD1, SMAD2, SMAD3, SMAD4, SMAD5, SMAD6, SMAD7, SMAD9, SMARCC1, SMARCC2, SMN1, SMN2, SMURF1, SMURF2, SOHLH1, SOS1, SOS2, SOX1, SOX13, SOX14, SOX15, SOX3, SOX8,
SOX9, SPANXN4, SPART, SPEM1, SPINT1, SPINT2, SPINT3, SPINT4, SPNS1, SPNS2, SPNS3, SPRR2F, SPRYD3, SRD5A1, SRD5A2, SRD5A3, SRPK3, STAR, STAT1, STAT2, STAT3, STAT4, STAT5A, STAT5B, STAT6,
STK11, STK35, STK40, STRA8, STX7, SYNJ1, SYNJ2, SYNJ2BP, TAB1, TAF7, TAF7L, TAMALIN, TBKBP1, TCF21, TDRD1, TECTB, TERT, TEX15, TFPI, TFPI2, TGFB1, TGFB2, TGFB3, TGFBR1, TGFBR2,
TGFBR3, TLX2, TMEM150B, TMEM184A, TNNI2, TNNT3, TNS1, TNS2, TP53, TP53RK, TPD52, TPRXL, TRAF7, TRAP1, TRIB1, TRIB2, TRIB3, TRIM23, TRIM24, TRPC4AP, TRPV6, TSPO2, TSPYL1, TSSK1B, TSSK2,
TSSK3, TSSK4, TSSK6, UAP1, UAP1L1, UBE2A, UBE2B, UBE2C, UBE2D1, UBE2D2, UBE2D3, UBE2D4, UBE2E1, UBE2E2, UBE2E3, UBE2G1, UBE2I, UBE2J1, UBE2K, UBE2L3, UBE2L6, UBE2N, UBE2O, UBE2R2, UBE2S,
UBE2T, UBE2U, UBE2W, UBE2Z, UBL4A, UGP2, UPK2, UQCC1, USH1C, USP32, VAV1, VAV2, VAV3, VCP, VEGFA, VNN2, VPREB1, VPS35, WAS, WASL, WDR64, WEE2, WFDC13, WFDC6, WFDC8,
WHRN, WNT1, WNT11, WNT16, WNT2, WNT2B, WNT3, WNT3A, WNT4, WNT5A, WNT5B, WNT6, WNT7A, WNT7B, WNT8A, WNT8B, WNT9A, WNT9B, WT1, XRCC3, YBX2, YWHAB, YWHAE, YWHAG, YWHAH,
YWHAQ, YWHAZ, ZAR1, ZDHHC15, ZDHHC20, ZFPM2, ZFYVE1, ZFYVE16, ZFYVE19, ZFYVE9, ZGLP1, ZMIZ1, ZNF213, ZNF618, ZNF622, ZNF740, ZNFX1, ZP3
